Relations of Homo sapiens TNNI3K in MSigDB transcription factor motif sets, through Pathway Commons

TNNI3K has its expression controlled by CDC5L; MEF2A; POU2F1; STAT5A; ZBTB18.